MAJOR AFFECTIVE DISORDER 2
Homo sapiens, Enrichr library DisGeNET

Set type: genes associated with a disease
Resource: https://www.disgenet.org

Genes (95):
ABCG1 ACE ADAM12 ANK3 BCL2 BDNF BPI BRD1 CD163 CDH17 CHRFAM7A CLOCK COMT CRH CUX2 DAO DAOA DAOA-AS1 DCLK1 DDC DGKH DMD DRD2 DRD3 DRD4
DRD5 DTNBP1 EFEMP2 ENO1 ERBB4 ERDA1 EVC F9 FZD4 GAD1 GPR78 GPRC5C GPRC5D GRM3 GSK3B HIP1R HIVEP1 HLA-C HMGXB4 HSPB7 HTR2A HTR3A HTR3B HTR7 IGF1
IL10 IL4 IMPA2 IMPACT ITGA9 KCNN3 KCNQ2 MAGI1 MAGI2 MAOA MBL2 MCHR1 MCHR2 MIR21 MLC1 NCAM1 NOTCH4 NPL NR3C1 P2RX7 PBRM1 PFKL PGP PHETA1 PIP4K2A
PRG2 PRKCZ PRPF6 PTPA S100B SERPINE1 SLC25A4 SLC6A3 SLC6A4 SSTR5 TACR1 TCF4 TH TNS1 TOM1 TPH1 TPH2 VWA8 WFS1 ZNF804A
